Disease: pseudohypoaldosteronism
Species: Xenopus laevis
Database: Alliance of Genome Resources disease annotations
Description: A heterogeneous group of disorders characterized by renal electrolyte transport dysfunctions. Congenital forms are rare autosomal disorders characterized by neonatal hypertension, HYPERKALEMIA, increased RENIN activity and ALDOSTERONE concentration. The Type I features HYPERKALEMIA with sodium wasting; Type II, HYPERKALEMIA without sodium wasting. Pseudohypoaldosteronism can be the result of a defective renal electrolyte transport protein or acquired after KIDNEY TRANSPLANTATION.
Identifier: DOID:4479
Synonyms: familial hyperpotassemia and hypertension; Familial Hypertensive Hyperkalemia; Familial Hypertensive Hyperkalemias; Pseudohypoaldosteronisms
Parent terms: is a renal tubular transport disease
Child terms with annotated genes: autosomal dominant pseudohypoaldosteronism type 1 (2)
Evidence codes: IEA electronic annotation

Associated genes (14):
- cul3.L (cullin 3 L homeolog): implicated via orthology, IEA based on CUL3 (Hsa)
- cul3.S (cullin 3 S homeolog): implicated via orthology, IEA based on CUL3 (Hsa)
- nr3c2.L (nuclear receptor subfamily 3 group C member 2 L homeolog): implicated via orthology, IEA based on NR3C2 (Hsa)
- nr3c2.S (nuclear receptor subfamily 3 group C member 2 S homeolog): implicated via orthology, IEA based on NR3C2 (Hsa)
- scnn1a.L (sodium channel, non voltage gated 1 alpha subunit L homeolog): implicated via orthology, IEA based on SCNN1A (Hsa)
- scnn1a.S (sodium channel, non voltage gated 1 alpha subunit S homeolog): implicated via orthology, IEA based on SCNN1A (Hsa)
- scnn1b.L (sodium channel, non voltage gated 1 beta subunit L homeolog): implicated via orthology, IEA based on SCNN1B (Hsa)
- scnn1b.S (sodium channel, non voltage gated 1 beta subunit S homeolog): implicated via orthology, IEA based on SCNN1B (Hsa)
- scnn1g.L (sodium channel, non voltage gated 1 gamma subunit L homeolog): implicated via orthology, IEA based on SCNN1G (Hsa)
- scnn1g.S (sodium channel, non voltage gated 1 gamma subunit S homeolog): implicated via orthology, IEA based on SCNN1G (Hsa)
- wnk1.L (WNK lysine deficient protein kinase 1 L homeolog): implicated via orthology, IEA based on WNK1 (Hsa)
- wnk1.S (WNK lysine deficient protein kinase 1 S homeolog): implicated via orthology, IEA based on WNK1 (Hsa)
- wnk4.L (WNK lysine deficient protein kinase 4 L homeolog): implicated via orthology, IEA based on WNK4 (Hsa)
- wnk4.S (WNK lysine deficient protein kinase 4 S homeolog): implicated via orthology, IEA based on WNK4 (Hsa)
